Organism: Bos taurus
Source: Gene Ontology annotations
Aspect: biological process
Evidence codes: IEA electronic annotation

Genes annotated directly (1):
- GJA5 (gap junction protein alpha 5): involved in, IEA

GO term: regulation of Purkinje myocyte action potential
Any process that modulates the frequency, rate or extent of action potential creation, propagation or termination in a Purkinje myocyte. This typically occurs via modulation of the activity or expression of voltage-gated ion channels.
Identifier: GO:0098906
Parent terms: is a regulation of cell communication; is a regulation of cardiac muscle cell action potential
Regulates: regulates Purkinje myocyte action potential
